# primary angle-closure glaucoma

Organism: Homo sapiens
Source: GenCC gene-disease validity submissions

Genes (1):
- SPATA13 (spermatogenesis associated 13): limited (autosomal dominant, ClinGen) PMID:32339198; moderate (autosomal dominant, PanelApp Australia) PMID:32339198

Identifier: MONDO:0001868
